ZNF829 (zinc finger protein 829)
Homo sapiens, ChEA3 tissue library, brain

Content: genes co-expressed with the factor in samples of this tissue

Co-expressed genes (300):
REXO1L1P, CYSLTR1, PARP15, HTN1, NXNL2, ZC3H11D, FCRL5, LDHAL6CP, ASTN2, KCNE4, KLRD1, TCAF2, CFAP69, RP11-749H20.3, POTEC, AP002962.1, MYLK3, TMEM212, SLFN12L, TECRL, EYS, TRAPPC3L, TOGARAM2, RP11-153M7.3, ARHGAP15,
HTN3, ZNF471, IKZF3, DCLRE1C, ASB3, FRK, RDH16, DYNAP, MORC4, PTBP2, RP11-307A17.2, HTRA4, RPAP2, KIR3DX1, GALR1, KYNU, GADL1, MIPOL1, CTCFL, WDPCP, AKR1B15, ORC4, TMEM182, TMEM236, CCDC122,
ANKRD10, FAM241A, LCLAT1, TPH2, SFT2D2, ANKRD36C, TIGD1, BAZ2B, RP11-286N22.8, ABCC9, TNFRSF9, WTAP, TMC2, RP11-484L7.2, DELEC1, SPTLC3, XAF1, LINC02898, C4BPB, SULT1B1, SPATA6L, HELB, ANKRD20A19P, PLEKHH2, ANKLE1,
SHISA9, RP11-386I23.1, EFCAB3, EPPIN, ALPK1, KCNK6, MCOLN3, RASEF, NIBAN3, PAN3, THUMPD1, PHIP, STMN1, STK3, HSD17B2, AL023806.1, OLA1P3, TEX35, CYP3A5, RP1-76C18.1, C4orf36, TMPRSS4, ZNF891, RP11-536C10.3, INTU,
RP4-635E18.9, ZNF286A, OPHN1, USHBP1, PDE6A, ACSM2A, TMEM33, ETNK1, FAM228B, ODF2L, ACSM2B, ATP10B, CLN5, ADAM32, CCDC169, MDM4, TCF23, CCDC66, WHAMMP3, EIF4E, SLC30A2, FSIP2, AGO3, ADAMTSL3, CSPG4P12,
NEMF, MMS22L, ZSCAN30, TRA2A, MAB21L3, NOPCHAP1, SAR1A, CATSPERB, CSNK1A1, ASB4, SLC22A25, ARID2, ARID4A, POLR2J3, REL, RP11-526A4.1, SACK1F, PPP1R12A, RP5-1000K24.2, GLIPR1L2, CTD-2554C21.2, ACOT11, SRSF6, CFLAR, ABCA9,
HCAR1, ABO, ARF6, FMO5, OCLN, OR4A14P, MRPL42, AC008565.1, FBXO15, EFCAB5, ADH4, TBC1D32, CCDC125, CCDC30, ABCA6, C1orf56, CALM2, SRSF3, F2RL3, PKD1L2, NCMAP, MCTP2, RP11-453N18.1, TMEM45A, CTC-281F24.3,
BAG4, CAPZA1, NPAP1, RP11-568K15.1, TLK1, ZBTB8B, SLC5A1, KLF8, ANKRD36, TBC1D8B, POU5F2, CA5B, SHPRH, CRACR2A, TMEM154, LRRC74B, AC008072.1, ATP9B, PATE4, TCF4, ANKRD36BP2, C5AR2, DENND2C, POC1B, ADGRE2,
GPR171, PTPN7, XRRA1, ALG10B, TNRC6B, OPRM1, CFAP54, ZGRF1, EFHC1, LRIG2, CREB5, N4BP2L2, EFCAB6, WNK3, FBXO48, AMD1P4, TOR1AIP2, LRRC2, FOXL2NB, TFPI, MAPK1IP1L, RP11-124L9.2, STRN3, RP11-460G11.2, C2orf81,
KPNA5, PLA2G7, PPIP5K2, RP11-572P18.1, ZNF562, ZNF37A, SCART1, CNOT9, KIF20B, TRAPPC2, SPN, ADGRF1, NPFFR1, THOC2, TPTEP1, PCDHA4, SUGT1, NEDD4, ZNF121, CASP14, NUDT19, GBP4, TSPAN10, RNF125, LSM12,
MR1, BSND, ZNF292, ZNF814, GABPB2, CCL28, GCSAML, HYAL4, UGT2A1, STAG3L3, IAH1, ZNF791, GSTO2, ZNF638, CNKSR3, RP11-455G16.1, CYB5R5, SLC25A16, CABP4, IGFL4, POGLUT1, SREK1, BLOC1S6, RP11-33B1.1, ZNF644,
CFAP107, TOB1, SNRPGP10, KCNMB1, TPRXL, ZNF793, MYOM3, GLB1L3, MPV17L, SPP2, RGPD5, TTC19, CASP10, UGT1A1, CCDC90B, GGT6, L2HGDH, ASPM, CCDC88A, ANKRD36B, SLX4IP, ERVW-1, KCNE1, PGBD4, USP3
